# Limb dystonia

Organism: Homo sapiens
Source: Human Phenotype Ontology gene annotations

A type of dystonia (abnormally increased muscular tone causing fixed abnormal postures) that affects muscles of the limbs.

Genes with this phenotype in their diseases (73):
- ATP1A3 (ATPase Na+/K+ transporting subunit alpha 3): Rapid-onset dystonia-parkinsonism (ORPHA:71517, frequent)
- AFG2A (AAA ATPase AFG2A): Microcephaly-intellectual disability-sensorineural hearing loss-epilepsy-abnormal muscle tone syndrome (ORPHA:457351, very rare)
- EIF2AK2 (eukaryotic translation initiation factor 2 alpha kinase 2): dystonia 33 (OMIM:619687, 9/12)
- TGIF1 (TGFB induced factor homeobox 1): Semilobar holoprosencephaly (ORPHA:220386, frequent); Midline interhemispheric variant of holoprosencephaly (ORPHA:93926, frequent); Lobar holoprosencephaly (ORPHA:93924, occasional); 1 more
- FITM2 (fat storage inducing transmembrane protein 2): Siddiqi syndrome (OMIM:618635, 3/5)
- FOXH1 (forkhead box H1): Semilobar holoprosencephaly (ORPHA:220386, frequent); Midline interhemispheric variant of holoprosencephaly (ORPHA:93926, frequent); Lobar holoprosencephaly (ORPHA:93924, occasional); 1 more
- NKX6-2 (NK6 homeobox 2): spastic ataxia 8, autosomal recessive, with hypomyelinating leukodystrophy (OMIM:617560, 4/7)
- GAS1 (growth arrest specific 1): Semilobar holoprosencephaly (ORPHA:220386, frequent); Midline interhemispheric variant of holoprosencephaly (ORPHA:93926, frequent); Lobar holoprosencephaly (ORPHA:93924, occasional); 1 more
- THAP1 (THAP domain containing 1): Primary dystonia, DYT6 type (ORPHA:98806, very rare); torsion dystonia 6 (OMIM:602629, 28/29)
- GNAL (G protein subunit alpha L): dystonia 25 (OMIM:615073); Autosomal dominant focal dystonia, DYT25 type (ORPHA:329466, frequent)
- MAPT (microtubule associated protein tau): supranuclear palsy, progressive, 1 (OMIM:601104)
- WARS2 (tryptophanyl tRNA synthetase 2, mitochondrial): WARS2-related combined oxidative phosphorylation defect (ORPHA:572798, frequent)
- MECR (mitochondrial trans-2-enoyl-CoA reductase): MEPAN syndrome (ORPHA:508093, frequent)
- CRIPTO (cripto, EGF-CFC family member): Semilobar holoprosencephaly (ORPHA:220386, frequent); Midline interhemispheric variant of holoprosencephaly (ORPHA:93926, frequent); Lobar holoprosencephaly (ORPHA:93924, occasional); 1 more
- SRPK3 (SRSF protein kinase 3): intellectual developmental disorder, X-linked 114 (OMIM:301134, 1/4)
- ZIC2 (Zic family zinc finger 2): Semilobar holoprosencephaly (ORPHA:220386, frequent); Midline interhemispheric variant of holoprosencephaly (ORPHA:93926, frequent); Lobar holoprosencephaly (ORPHA:93924, occasional); 1 more
- CDON (cell adhesion associated, oncogene regulated): Semilobar holoprosencephaly (ORPHA:220386, frequent); Midline interhemispheric variant of holoprosencephaly (ORPHA:93926, frequent); Lobar holoprosencephaly (ORPHA:93924, occasional); 1 more
- PLCH1 (phospholipase C eta 1): Alobar holoprosencephaly (ORPHA:93925, frequent)
- AFG3L2 (AFG3 like matrix AAA peptidase subunit 2): Spinocerebellar ataxia type 28 (ORPHA:101109, very rare)
- DLL1 (delta like canonical Notch ligand 1): Semilobar holoprosencephaly (ORPHA:220386, frequent); Midline interhemispheric variant of holoprosencephaly (ORPHA:93926, frequent); Lobar holoprosencephaly (ORPHA:93924, occasional); 1 more
- ARX (aristaless related homeobox): Partington syndrome (ORPHA:94083, very frequent); Partington syndrome (OMIM:309510)
- YIF1B (Yip1 interacting factor homolog B, membrane trafficking protein): Kaya-Barakat-Masson syndrome (OMIM:619125, 5/6)
- PANK2 (pantothenate kinase 2): Atypical pantothenate kinase-associated neurodegeneration (ORPHA:216873, frequent)
- SLC35B2 (solute carrier family 35 member B2): leukodystrophy, hypomyelinating, 26, with chondrodysplasia (OMIM:620269, 1/2)
- HPCA (hippocalcin): Primary dystonia, DYT2 type (ORPHA:99657, frequent)
- STIL (STIL centriolar assembly protein): Semilobar holoprosencephaly (ORPHA:220386, frequent); Midline interhemispheric variant of holoprosencephaly (ORPHA:93926, frequent); Lobar holoprosencephaly (ORPHA:93924, occasional); 1 more
- FGFR1 (fibroblast growth factor receptor 1): Semilobar holoprosencephaly (ORPHA:220386, frequent); Lobar holoprosencephaly (ORPHA:93924, occasional)
- NODAL (nodal growth differentiation factor): Semilobar holoprosencephaly (ORPHA:220386, frequent); Midline interhemispheric variant of holoprosencephaly (ORPHA:93926, frequent); Lobar holoprosencephaly (ORPHA:93924, occasional); 1 more
- CYB5A (cytochrome b5 type A): Autosomal recessive methemoglobinemia (ORPHA:621, occasional)
- DISP1 (dispatched RND transporter family member 1): Semilobar holoprosencephaly (ORPHA:220386, frequent); Midline interhemispheric variant of holoprosencephaly (ORPHA:93926, frequent); Lobar holoprosencephaly (ORPHA:93924, occasional); 1 more
- ANO3 (anoctamin 3): Cranio-cervical dystonia with laryngeal and upper-limb involvement (ORPHA:420485, frequent)
- PTCH1 (patched 1): Semilobar holoprosencephaly (ORPHA:220386, frequent); Midline interhemispheric variant of holoprosencephaly (ORPHA:93926, frequent); Lobar holoprosencephaly (ORPHA:93924, occasional); 1 more
- BSCL2 (BSCL2 lipid droplet biogenesis associated, seipin): Progressive encephalopathy-severe neurodegeneration-lipodystrophy syndrome (ORPHA:363400, occasional)
- VPS13C (vacuolar protein sorting 13 homolog C): autosomal recessive early-onset Parkinson disease 23 (OMIM:616840, 2/3)
- SHH (sonic hedgehog signaling molecule): Semilobar holoprosencephaly (ORPHA:220386, frequent); Midline interhemispheric variant of holoprosencephaly (ORPHA:93926, frequent); Lobar holoprosencephaly (ORPHA:93924, occasional); 1 more
- NAV3 (neuron navigator 3): neurodevelopmental disorder with poor or absent speech, dysmorphic facies, and behavioral abnormalities (OMIM:621182, 1/1)
- JAM2 (junctional adhesion molecule 2): basal ganglia calcification, idiopathic, 8, autosomal recessive (OMIM:618824, 2/7)
- TUBB4A (tubulin beta 4A class IVa): torsion dystonia 4 (OMIM:128101, 2/8)
- STAG2 (STAG2 cohesin complex component): Semilobar holoprosencephaly (ORPHA:220386, frequent); Alobar holoprosencephaly (ORPHA:93925, frequent)
- TSPOAP1 (TSPO associated protein 1): Autosomal recessive dopa-responsive dystonia (ORPHA:101150, frequent)
- PNPT1 (polyribonucleotide nucleotidyltransferase 1): Combined oxidative phosphorylation defect type 13 (ORPHA:319514, frequent)
- ATP7B (ATPase copper transporting beta): Wilson disease (OMIM:277900, 1/1)
- GCH1 (GTP cyclohydrolase 1): Autosomal dominant dopa-responsive dystonia (ORPHA:98808, frequent)
- SIX3 (SIX homeobox 3): Semilobar holoprosencephaly (ORPHA:220386, frequent); Midline interhemispheric variant of holoprosencephaly (ORPHA:93926, frequent); Lobar holoprosencephaly (ORPHA:93924, occasional); 1 more
- SMC1A (structural maintenance of chromosomes 1A): Semilobar holoprosencephaly (ORPHA:220386, frequent)
- DTYMK (deoxythymidylate kinase): neurodegeneration, childhood-onset, with progressive microcephaly (OMIM:619847, 1/2)
- TH (tyrosine hydroxylase): Autosomal recessive dopa-responsive dystonia (ORPHA:101150, frequent); TH-deficient dopa-responsive dystonia (OMIM:605407)
- VPS11 (VPS11 core subunit of CORVET and HOPS complexes): dystonia 32 (OMIM:619637, 1/1)
- NR4A2 (nuclear receptor subfamily 4 group A member 2): Autosomal dominant dopa-responsive dystonia (ORPHA:98808, frequent)
- SLC39A14 (solute carrier family 39 member 14): hypermanganesemia with dystonia 2 (OMIM:617013, 3/9)
- SLC6A3 (solute carrier family 6 member 3): classic dopamine transporter deficiency syndrome (OMIM:613135)
- DDC (dopa decarboxylase): aromatic L-amino acid decarboxylase deficiency (OMIM:608643, 11/11)
- COL6A3 (collagen type VI alpha 3 chain): dystonia 27 (OMIM:616411, 2/5); Primary dystonia, DYT27 type (ORPHA:464440, frequent)
- GLI2 (GLI family zinc finger 2): Semilobar holoprosencephaly (ORPHA:220386, frequent); Midline interhemispheric variant of holoprosencephaly (ORPHA:93926, frequent); Lobar holoprosencephaly (ORPHA:93924, occasional); 1 more
- SLC18A2 (solute carrier family 18 member A2): Brain dopamine-serotonin vesicular transport disease (ORPHA:352649, very frequent)
- GCDH (glutaryl-CoA dehydrogenase): Glutaryl-CoA dehydrogenase deficiency (ORPHA:25, occasional)
- GNB1 (G protein subunit beta 1): intellectual developmental disorder, autosomal dominant 42 (OMIM:616973, 1/13)
- VPS13A (vacuolar protein sorting 13 homolog A): Choreoacanthocytosis (ORPHA:2388, frequent)
- PRKRA (protein activator of interferon induced protein kinase EIF2AK2): Dystonia 16 (ORPHA:210571, very frequent); dystonia 16 (OMIM:612067, 7/7)
- CHD8 (chromodomain helicase DNA binding protein 8): intellectual developmental disorder with autism and macrocephaly (OMIM:615032, 4/5)
- SCO2 (synthesis of cytochrome C oxidase 2): cardioencephalomyopathy, fatal infantile, due to cytochrome c oxidase deficiency 1 (OMIM:604377, 4/6)
- VPS37A (VPS37A subunit of ESCRT-I): Autosomal recessive spastic paraplegia type 53 (ORPHA:319199, occasional)
- COX20 (cytochrome c oxidase assembly factor COX20): mitochondrial complex IV deficiency, nuclear type 11 (OMIM:619054, 1/2)
- TMEM63B (transmembrane protein 63B): developmental and epileptic encephalopathy 118 (OMIM:621250, 1/1)
- UBE3C (ubiquitin protein ligase E3C): neurodevelopmental disorder with absent speech and movement and behavioral abnormalities (OMIM:620270, 2/3)
- AARS1 (alanyl-tRNA synthetase 1): developmental and epileptic encephalopathy, 29 (OMIM:616339, 3/3)
- ATP5F1B (ATP synthase F1 subunit beta): Dystonia 38, susceptibility to (OMIM:621502, 3/3)
- CKAP2L (cytoskeleton associated protein 2L): Filippi syndrome (ORPHA:3255, frequent)
- COL4A1 (collagen type IV alpha 1 chain): brain small vessel disease 1 with or without ocular anomalies (OMIM:175780)
- TAF1 (TATA-box binding protein associated factor 1): X-linked dystonia-parkinsonism (ORPHA:53351, occasional)
- CYB5R3 (cytochrome b5 reductase 3): Autosomal recessive methemoglobinemia (ORPHA:621, occasional)
- IMPDH2 (inosine monophosphate dehydrogenase 2): Autosomal dominant dopa-responsive dystonia (ORPHA:98808, frequent)
- FGF8 (fibroblast growth factor 8): Semilobar holoprosencephaly (ORPHA:220386, frequent); Midline interhemispheric variant of holoprosencephaly (ORPHA:93926, frequent); Lobar holoprosencephaly (ORPHA:93924, occasional); 1 more

Genes in whose patients this phenotype was looked for and not seen (1):
- SLC9A6 (solute carrier family 9 member A6): X-linked female-restricted neurodegenerative disorder with Parkinsonism and cognitive impairment (OMIM:301142, 0/2)

Further genes annotated to more specific terms (26):
ALS2, SORD, PARK7, TRMT2B, SGCE, FUS, DLAT, GNE, KMT2B, NUP54, UBQLN2, SIGMAR1, SPTLC2, VPS16, AOPEP, SPG11, PI4K2A, FTL, ATP13A2, ACTB, ERLIN1, PGBD5, TARDBP, SPTLC1, SYNE1,
GFM2

Identifier: HP:0002451
Parent terms: is a Dystonia
Child terms with annotated genes: Leg dystonia (9); Arm dystonia (24)
